GO term: UDP-glucuronate 5'-epimerase activity
Species: Mus musculus
Database: Gene Ontology annotations
Description: Catalysis of the reaction: UDP-alpha-D-glucuronate = UDP-L-iduronate.
Identifier: GO:0050379
Synonyms: UDP-glucuronate 5' epimerase activity
Parent terms: is a racemase and epimerase activity, acting on carbohydrates and derivatives
Aspect: molecular function
Evidence codes: TAS traceable author statement

Genes annotated directly (1):
- Glce (glucuronyl C5-epimerase): enables, TAS
